Transcription factor: NFE2L1 (NFE2 like bZIP transcription factor 1)
Species: Homo sapiens
Database: ChEA3 tissue library, all tissues
Content: genes co-expressed with the factor in samples of this tissue

Co-expressed genes (300):
KIF1C, ATP2A2, CDC42BPB, MAP4, HDLBP, CNOT12, GANAB, SLC39A7, APP, MFN2, OGDH, DAG1, NOMO1, SEC61A1, EIF4G1, NDST1, PRKACA, PACSIN3, NOP9, ZC3H7B, LAMB2, TAOK2, SYNPO, ZDHHC5, GPR107,
RAD23B, SDF4, UPF1, DAB2IP, PTPA, TMEM63B, FAM168B, MYO1C, ANKRD52, CLUH, BAG6, NACC1, CARM1, SLC12A4, ATRN, MINK1, DVL1, P4HB, MLEC, NUCB1, FLII, TSPAN9, CENPB, ACTN4, PKM,
MOGS, SUPT6H, DLST, MPRIP, PRRC2A, GNB1, ABL1, INPPL1, ARHGAP35, SCAF1, AKT1, HYOU1, RRBP1, SMG5, MGAT4B, PLXNB2, ILRUN, GPC1, ESRRA, NOMO2, AP3D1, BSG, SLC41A1, PRKCSH, BLTP2,
ATN1, GTF3C1, CTNNA1, CLPTM1, DYNLL2, MYO18A, FYCO1, GALNT2, SREBF2, BCAR1, CAPNS1, CHPF, TPM2, SZRD1, ERF, U2AF2, GYS1, DVL3, ATXN7L3, SNX33, NCOR2, LAMC1, ACO2, INTS1, KHSRP,
KIF13A, TBC1D9B, CUEDC1, TOM1L2, KDM5C, HNRNPUL2, TIMP2, SELENON, SLC4A2, MEGF8, CALR, NIBAN2, TMEM184B, SURF4, FKBP10, BCL9L, GNA11, PGM1, PLXNA1, APH1A, PTPN23, GCN1, LRP5, LAMP1, ATP1A1,
JPH2, LRRC59, AKT1S1, TM9SF4, CEP170B, TCAP, BCL2L2, ACADVL, HSPB6, CD151, LONP1, SBF1, PLCB3, GBF1, MAST2, TAF15, HDGF, CHMP4B, LASP1, ZBTB47, TRAF7, YKT6, LDHD, SHISA4, ZNF768,
MB, ISY1-RAB43, FLNB, HNRNPUL1, ADCY6, DAPK3, GIPC1, VAV2, TNNC1, RAB5B, PTPN11, RUSF1, SLC20A2, ATXN2L, HNRNPUL2-BSCL2, USP5, ERGIC1, PERM1, ITGB5, ARHGEF17, CCAR2, ZNF664, HSPB8, OBSCN, CD81,
PRPF19, CORO6, MYH9, SCRIB, MRC2, PSMD3, FITM1, SVIL, SKI, SLC7A1, COL18A1, PLEKHM2, AP2B1, CTNND1, RAB11FIP5, LMOD2, SERPINH1, CRTAP, UBE2Z, KIRREL1, TRIM54, TTYH3, APLP2, CKMT2, NELFB,
HNRNPL, FUBP3, PROB1, SEPTIN9, LSM14B, SHC1, YWHAG, SNTA1, DNAJB2, GLYR1, SH3BP5L, TNPO2, CKM, PLOD1, NFIX, SH3PXD2A, ZNF865, ACIN1, LZTS2, PHRF1, IRS1, ALPK3, ICMT, LRP1, INF2,
MLLT1, ECE1, MAPKAPK2, ADAM15, CIC, USP19, DNAJC5, AGPAT3, UBFD1, MAPKAP1, CLIC5, PRRC2B, LARP1, CHPF2, LAMB1, EEF2, AARS1, MTSS2, HRC, EIF3B, PPP1R3C, ARF3, EEF1A2, STRN4, TRIP10,
LDB3, KLHL38, EPAS1, ADD1, OSMR, STYXL2, IPO7, COX6A2, NEURL4, POFUT2, VCP, LMNB2, SEC16A, ACTN1, SGCG, SETD7, REPIN1, SENP3, HUWE1, PRPF8, GRINA, CLIC4, CTDNEP1, SYPL2, UBA1,
PTPRF, CAPN1, HHATL, RAB35, DYNC1H1, ATG9A, PLCG1, ARFGAP1, TM9SF3, PTK7, UBTF, LRRC14B, NACC2, DDB1, RNF187, FAM120A, MAP7D1, SPEG, ITGA7, ADIPOR2, SMTN, PTMS, TEAD1, TFE3, TRIM28
